Organism: Canis lupus familiaris
Source: Gene Ontology annotations
Aspect: biological process
Evidence codes: IBA biological aspect of ancestor; IEA electronic annotation; ISS sequence or structural similarity

Genes annotated directly (1):
- PRKCD (protein kinase C delta): involved in, IEA; ISS

Genes annotated directly: involved in, IEA (7):
- ARFGEF1 (ADP ribosylation factor guanine nucleotide exchange factor 1)
- HIP1R (huntingtin interacting protein 1 related)
- KANK1 (KN motif and ankyrin repeat domains 1)
- KANK2 (KN motif and ankyrin repeat domains 2)
- MYADM (myeloid associated differentiation marker)
- TWF1 (twinfilin actin binding protein 1)
- TWF2 (twinfilin actin binding protein 2)

Genes annotated directly: involved in, IEA; IBA (5):
KANK3, KANK4, SSH1, SSH2, SSH3

Further genes annotated to more specific terms (24):
ADD1 ADD2 ADD3 AVIL CAPG CAPZA2 CAPZA3 CAPZB FLII GSN LMOD1 LMOD2 LMOD3 LOC612266 SCIN SPTB SPTBN1 SPTBN2 SVIL TMOD1 TMOD3 TMOD4 VIL1 VILL

GO term: negative regulation of actin filament polymerization
Any process that stops, prevents, or reduces the frequency, rate or extent of actin polymerization.
Identifier: GO:0030837
Synonyms: down regulation of actin filament polymerization; down-regulation of actin filament polymerization; downregulation of actin filament polymerization; negative regulation of actin polymerization
Parent terms: is a regulation of actin filament polymerization; is a negative regulation of protein polymerization; is a negative regulation of cytoskeleton organization; is a negative regulation of supramolecular fiber organization
Regulates: negatively regulates actin filament polymerization
Child terms with annotated genes: actin filament capping (26)
